microRNA set: GO0071346 cellular response to interferon gamma
Species: Rattus norvegicus
Database: miEAA, miRWalk GO mature

microRNAs (6):
rno-miR-100-5p, rno-miR-223-3p, rno-miR-30a-3p, rno-miR-383-5p, rno-miR-99a-5p, rno-miR-99b-5p
